Compound: 2,4-dinitrophenol
Species: Homo sapiens
Database: DSigDB
Evidence: text mining of abstracts

Genes named with it (3):
- ATP8A2 (ATPase phospholipid transporting 8A2): PMID 20152823, 20429298, 20506208, 21142176, 19822705, 22323209
- NDUFA5 (NADH:ubiquinone oxidoreductase subunit A5): PMID 23867095, 21803911, 24336883, 20958788, 20367614
- SNRPB (small nuclear ribonucleoprotein polypeptides B and B1): PMID 19898844, 22119896, 23102715, 23196250, 21621822
